# C10orf55

Organism: Homo sapiens
Source: miEAA, miRTarBase mature

microRNAs (28):
- hsa-miR-1249-5p
- hsa-miR-1321
- hsa-miR-149-3p
- hsa-miR-3180
- hsa-miR-3180-3p
- hsa-miR-3184-5p
- hsa-miR-3195
- hsa-miR-3196
- hsa-miR-423-5p
- hsa-miR-4467
- hsa-miR-4510
- hsa-miR-4728-5p
- hsa-miR-4739
- hsa-miR-4756-5p
- hsa-miR-6127
- hsa-miR-6129
- hsa-miR-6130
- hsa-miR-6133
- hsa-miR-6731-5p
- hsa-miR-6746-5p
- hsa-miR-6784-5p
- hsa-miR-6785-5p
- hsa-miR-6797-5p
- hsa-miR-6816-5p
- hsa-miR-6825-5p
- hsa-miR-6873-5p
- hsa-miR-6883-5p
- hsa-miR-8085
